Organism: Sus scrofa
Source: Gene Ontology annotations
Aspect: molecular function
Evidence codes: IBA biological aspect of ancestor; IEA electronic annotation; IMP mutant phenotype; ISS sequence or structural similarity

Genes annotated directly (4):
- A0A287ANG8: enables, IBA
- LOC106504268: enables, IBA; IEA
- PRKACA: enables, IMP PMID:22674394; IEA; ISS; IBA
- PRKACB: enables, IEA; ISS; IBA

GO term: cAMP-dependent protein kinase activity
cAMP-dependent catalysis of the reaction: ATP + a protein = ADP + a phosphoprotein.
Identifier: GO:0004691
Synonyms: 3',5' cAMP-dependent protein kinase activity; 3',5'-cAMP-dependent protein kinase activity; adenosine 3',5'-cyclophosphate-dependent protein kinase activity; cAMP-dependent protein kinase, intrinsic catalyst activity; cyclic AMP-dependent protein kinase activity
Parent terms: is a cyclic nucleotide-dependent protein kinase activity
